# hsa-miR-301a-3p (part 1 of 2)

Organism: Homo sapiens
Source: DIANA-TarBase v9

Targets supported by CLASH (1):
GAK

Targets supported by Chimeric fragments (6):
- HPRT1 (hypoxanthine phosphoribosyltransferase 1)
- MAP4K3 (mitogen-activated protein kinase kinase kinase kinase 3)
- MFAP3 (microfibril associated protein 3)
- TVP23B (trans-golgi network vesicle protein 23 homolog B)
- UBL3 (ubiquitin like 3)
- ZNF711 (ZFX family zinc finger ZNF711)

Targets supported by Chimeric fragments, HITS-CLIP (6):
CAMSAP2, RBM12B, SLC9A2, ZBTB21, ZNF107, ZNF460

Targets supported by Chimeric fragments, HITS-CLIP, PAR-CLIP (15):
ATMIN, CALM2, CLIP1, HNRNPUL1, KPNA6, LONRF1, MAML1, MBD2, MTF1, PRNP, RHOA, SASH1, SLAIN1, SLC6A6, SPATA2

Targets supported by Chimeric fragments, PAR-CLIP (4):
ZNF180, XPO1, MAP3K21, AMOTL1

Targets supported by HITS-CLIP (2620):
A2M, AAK1, AAMP, ABCA5, ABCB10, ABCC10, ABCC4, ABCC5, ABCC9, ABCF2-H2BK1, ABHD13, ABI2, ABL1, ABL2, ABRAXAS2, AC079447.1, ACAD9, ACAT1, ACAT2, ACER2, ACER3, ACIN1, ACO2, ACOT13, ACOX1,
ACP3, ACSL4, ACTL6A, ACTR10, ACTR3, ACVR1B, ACVRL1, ADAM9, ADAMTS12, ADAMTS9, ADARB1, ADCY2, ADCY9, ADCYAP1, ADD3, ADGRB2, ADGRB3, ADGRE2, ADGRE3, ADGRG2, ADGRG6, ADGRL2, ADGRL4, ADI1, ADO,
ADRA2A, ADSL, AFF4, AFG2A, AFP, AFTPH, AGAP1, AGBL5, AGO4, AGTPBP1, AHCTF1, AHCYL2, AHDC1, AHI1, AIMP1, AK3, AKAP11, AKAP13, AKAP5, AKAP6, AKIRIN1, AKIRIN2, AKTIP, ALDH1A1, ALDH1L1,
ALDH5A1, ALDH6A1, ALG13, ALG14, ALMS1, AMBRA1, AMER1, AMER2, AMIGO1, AMIGO3, AMMECR1L, AMN1, AMOT, AMOTL2, AMPH, AMY2B, AMZ2, ANAPC2, ANGEL1, ANGPT1, ANKFY1, ANKIB1, ANKLE2, ANKMY2, ANKRD34B,
ANKRD44, ANKRD50, ANKRD52, ANKS1B, ANLN, ANTXR2, ANXA11, AP3D1, AP4M1, APAF1, APBA1, APBB1, APC2, APCDD1, APH1A, APH1B, APOOL, APPL2, ARAP2, ARB2A, ARF4, ARFGAP3, ARFGEF1, ARFGEF2, ARFIP1,
ARHGAP12, ARHGAP17, ARHGAP18, ARHGAP19, ARHGAP19-SLIT1, ARHGAP20, ARHGAP32, ARHGAP33, ARHGAP36, ARHGAP5, ARHGEF11, ARHGEF4, ARID1B, ARID2, ARID4B, ARID5B, ARIH1, ARK2C, ARL13B, ARL4C, ARL6IP5, ARL8B, ARLN, ARMC1, ARMC8,
ARMCX3, ARMCX5-GPRASP2, ARPC5L, ARPP21, ARX, ASAH1, ASB18, ASB6, ASB8, ASCL1, ASIC1, ASPH, ASRGL1, ASXL1, ASXL3, ATAD2B, ATAD5, ATCAY, ATE1, ATF7IP, ATG12, ATG13, ATG14, ATG2B, ATL3,
ATM, ATOX1, ATP11C, ATP1A3, ATP2B3, ATP2B4, ATP2C1, ATP6V0A1, ATP6V0D1, ATP6V0E1, ATP6V1A, ATP8A1, ATP8A2, ATP8B1, ATP8B2, ATRAID, ATRNL1, ATRX, ATXN10, ATXN7L3B, AUP1, AURKB, AUTS2, AXIN2, B2M,
B3GALT2, B3GALT9, BAG2, BAG4, BAK1, BAMBI, BBS5, BBS7, BCAP29, BCAS1, BCDIN3D, BCL10, BCL11B, BCL2L13, BCL2L2, BCL2L2-PABPN1, BCL6, BCL6B, BCLAF1, BDH1, BEX3, BEX5, BGN, BHLHE40, BHLHE41,
BICD2, BID, BIRC5, BKGD, BLTP3A, BMP6, BMPER, BMPR2, BNC1, BNIP3, BNIP3L, BORCS7, BORCS7-ASMT, BPTF, BRAF, BRCA1, BRD1, BRD10, BRD2, BRD7, BRIP1, BRMS1L, BRPF3, BRSK1, BTBD10,
BTBD8, BTG1, BTRC, BYSL, BZW1, C11orf87, C14orf119, C1QL2, C1QL3, C1S, C21orf58, C22orf39, C2CD5, C2orf68, C3, C4B, C5, C6orf47, C7orf25, CAB39, CAB39L, CABP7, CACNA2D1, CACNB2, CACNG8,
CACUL1, CACYBP, CADM2, CADM3, CADPS, CADPS2, CALCOCO1, CALN1, CALU, CAMK1D, CAMK2A, CAMK2N1, CAMKV, CAMLG, CAMTA1, CANT1, CAP1, CAPN7, CAPZA1, CARHSP1, CARM1, CARNMT1, CASD1, CASK, CASKIN2,
CASP2, CASTOR2, CAV1, CBLB, CBX5, CCDC137, CCDC142, CCDC170, CCDC186, CCDC30, CCDC50, CCDC6, CCDC85C, CCDC88A, CCNA2, CCNB1IP1, CCNDBP1, CCNH, CCNI, CCNJ, CCNL2, CCNO, CCNY, CCNYL1, CD109,
CD24, CD248, CD2AP, CD2BP2, CD300A, CD34, CD46, CD47, CD9, CD93, CDC14A, CDC27, CDC37, CDC42, CDC42BPG, CDC42SE2, CDC73, CDCA4, CDCA7, CDH1, CDH13, CDH2, CDK14, CDK2, CDK2AP1,
CDKL2, CDKL5, CDS1, CDS2, CEBPD, CEBPG, CELSR1, CELSR2, CEMIP, CENPC, CENPI, CENPS, CENPS-CORT, CEP104, CEP120, CEP126, CEP135, CEP162, CEP192, CEP250, CEP290, CEP350, CEP43, CEP55, CEP57,
CEP57L1, CEP68, CEP78, CEP85L, CEP97, CEPT1, CERCAM, CERS2, CERS5, CERS6, CFAP69, CFH, CFLAR, CGN, CGRRF1, CHADL, CHCHD7, CHD2, CHD3, CHD4, CHI3L1, CHORDC1, CHPT1, CHRM2, CHRNA2,
CHST1, CHST11, CHST15, CHST6, CIAO1, CISD1, CITED2, CKAP2L, CKAP5, CKB, CKMT1A, CKMT1B, CLASP2, CLCN4, CLIP2, CLK1, CLVS2, CMTM6, CMTM7, CNDP2, CNKSR2, CNNM2, CNNM3, CNOT10, CNOT11,
CNOT2, CNOT7, CNOT8, CNPY3, CNR1, CNTN1, CNTN2, CNTNAP2, CNTNAP5, COA7, COBL, COG5, COIL, COL1A1, COL25A1, COL5A1, COL6A3, COMMD3-BMI1, COMMD8, COPG2, COQ5, COQ7, CORO1A, COX18, CPA4,
CPAP, CPD, CPEB1, CPEB3, CPLANE1, CPNE7, CPNE9, CPSF1, CRACD, CRAMP1, CREB3L2, CREBRF, CRIM1, CRKL, CRLS1, CROT, CRTC3, CRYBG1, CRYZ, CSE1L, CSGALNACT1, CSGALNACT2, CSK, CSMD1, CSNK2A1,
CSPG4, CSRNP3, CSTB, CSTF1, CSTF3, CTDP1, CTDSPL2, CTIF, CTNNBL1, CTNS, CTSB, CTTNBP2, CUL3, CUL4A, CUTA, CUX2, CXCL12, CXCR4, CXXC5, CYB561, CYB5B, CYBRD1, CYCS, CYP20A1, CYP26B1,
CYP2R1, CYRIA, CYRIB, DAAM1, DACH1, DAD1, DAGLA, DAGLB, DARS1, DBT, DCAF10, DCC, DCDC2, DCHS1, DCLK1, DCLK2, DCP2, DCPH1, DCUN1D5, DCX, DDAH1, DDHD2, DDR1, DDX1, DDX19A,
DDX3Y, DDX42, DDX46, DDX52, DDX60, DDX60L, DEF8, DEK, DENND10, DENND11, DENND1A, DENND6A, DENR, DEPDC5, DERL1, DESI1, DFFA, DGKE, DGKH, DGKI, DGLUCY, DHDDS, DHX29, DHX36, DHX40,
DHX9, DIAPH3, DIDO1, DIP2A, DIP2B, DIP2C, DIS3L, DISP2, DKK3, DLC1, DLD, DLG2, DLGAP1, DMD, DMXL1, DMXL2, DNAAF5, DNAAF9, DNAH11, DNAH14, DNAJC1, DNAJC14, DNAJC21, DNAJC3, DNAJC6,
DNAL1, DNM1, DNM1L, DNM3, DNTTIP2, DOCK1, DOCK10, DOCK3, DOCK5, DOCK9, DOK6, DOP1B, DPH1, DPH5, DPP10, DPP6, DPY19L1, DPY19L4, DPYSL2, DPYSL5, DR1, DTNA, DUS4L-BCAP29, DUSP11, DUSP16,
DUSP19, DUT, DYNC1LI2, DYNC2H1, DYNLL2, DZIP3, E2F7, EBAG9, ECD, ECI2, ECT2, EDIL3, EDN1, EDNRA, EEF1E1, EEF1E1-BLOC1S5, EEIG1, EFCAB14, EFNA2, EFNB2, EFR3A, EHD1, EHD3, EIF1, EIF2A,
EIF2S3, EIF3A, EIF3C, EIF3J, EIF3L, EIF4E3, EIF4EBP2, EIF4ENIF1, EIF4G2, EIF5, EIF5A2, ELAPOR2, ELAVL3, ELK3, ELL, ELMO3, ELOVL6, ELOVL7, ELP1, EMC1, EMC2, EML1, EML6, EMP1, ENDOD1,
ENOPH1, ENOX1, ENPP1, ENPP2, ENSG00000173366, ENSG00000241489, ENSG00000249967, ENSG00000255330, ENSG00000256646, ENSG00000257390, ENSG00000258465, ENSG00000258728, ENSG00000258790, ENSG00000259522, ENSG00000263620, ENSG00000266086, ENSG00000266302, ENSG00000267261, ENSG00000268163, ENSG00000269547, ENSG00000270149, ENSG00000272617, ENSG00000272772, ENSG00000273155, ENSG00000273217,
ENSG00000281039, ENSG00000282034, ENSG00000283761, ENSG00000283765, ENSG00000283952, ENSG00000284057, ENSG00000284461, ENSG00000284820, ENSG00000285238, ENSG00000285245, ENSG00000285505, ENSG00000285542, ENSG00000285827, ENSG00000285897, ENSG00000285953, ENSG00000285982, ENSG00000285991, ENSG00000288591, ENSG00000288698, ENSG00000288710, ENSG00000288725, ENSG00000289027, ENSG00000289517, ENSG00000289694, ENSG00000289697,
ENTPD4, ENTREP3, ENY2, EP400, EPB41L1, EPB41L5, EPHA4, EPHA5, EPHA7, EPM2AIP1, EPS15, ERBB2, ERBB4, ERC1, ERCC8, ERF, ERG, ERGIC1, ERICH3, ERMARD, ERMN, ERMP1, ERO1B, ERP44, ESRRA,
ESRRG, ESYT2, ETF1, ETS2, ETV1, EVI2B, EXOC1, EXOC5, EXOSC9, EYA3, EZH1, EZR, F11R, F13A1, F2RL1, F8A3, FAABTP, FABP3, FADS1, FAF1, FAF2, FAM117B, FAM120A, FAM135B, FAM149A,
FAM168B, FAM171B, FAM186B, FAM193A, FAM204A, FAM20C, FAM216A, FAM217B, FAM222A, FAM32A, FANCB, FANCF, FANCL, FAR1, FASN, FASTKD2, FASTKD3, FAT3, FAT4, FAXC, FBN1, FBXO21, FBXO25, FBXO3, FBXO34,
FBXO42, FBXO45, FBXO48, FBXO9, FBXW7, FCF1, FCGBP, FER, FERMT2, FERRY3, FEZ2, FGD4, FGF1, FGF14, FGF9, FGFR1OP2, FHIP1B, FHL5, FJX1, FKBP2, FKBP5, FLAD1, FLOT2, FLRT2, FLT1,
FMN1, FMNL3, FNDC3B, FNDC4, FNDC5, FOCAD, FOXG1, FOXJ2, FOXK2, FOXN3, FOXO3B, FRA10AC1, FRMD6, FRRS1L, FRY, FRZB, FSD1L, FST, FSTL1, FUS, FUT9, FZD4, G0S2, G3BP1, G6PC3,
GABARAPL1, GABRA3, GABRB3, GABRG2, GADD45A, GALNT4, GALNT7, GAP43, GAPVD1, GARRE1, GARS1, GAS2L1, GAS7, GATA2, GATA3, GATA6, GATC, GCNT4, GDA, GDAP2, GDE1, GDI1, GEN1, GET4, GFOD1,
GFRA1, GFUS, GGA2, GIGYF1, GIGYF2, GIPC1, GIT2, GJA1, GLI4, GLIPR2, GLIS1, GLRB, GLS, GLTP, GLUD1, GMDS, GMEB1, GMNN, GMPPA, GMPPB, GNA12, GNAI1, GNAI3, GNAQ, GNB1,
GNB4, GNB5, GNG12, GOLGA2, GOLGA4, GOLGA5, GOLM1, GOLM2, GOLPH3, GOT1, GPATCH11, GPATCH2L, GPD1L, GPM6A, GPR137B, GPR158, GPR176, GPR180, GPR26, GPR37, GPR65, GPR83, GPRASP3, GRAMD1A, GRAMD1B,
GRAMD2B, GRB2, GREB1, GRHL2, GRIA4, GRIN2A, GRIN2B, GRM2, GRM3, GSAP, GSTCD, GSTM3, GSTO2, GTF2A2, GTF2E1, GTF2F1, GTF2H2, GUCD1, GUCY1A2, GUCY1B1, GULP1, GYS1, H2BC5, H3C3, H3C6,
H4C8, HACD2, HACD3, HACL2, HARS1, HDAC5, HDGFL3, HDHD2, HDIP1, HEATR5B, HECTD4, HECW2, HEG1, HELLS, HEMK1, HERC3, HERC4, HFE, HGSNAT, HHEX, HHIP, HIC2, HID1, HIGD1A, HIP1,
HIRA, HIVEP2, HJURP, HLF, HLTF, HMBOX1, HMG20A, HMGB1, HMGCS1, HNRNPA0, HNRNPA3, HNRNPD, HNRNPF, HNRNPM, HNRNPR, HOMEZ, HOOK3, HOXC11, HP1BP3, HS3ST1, HS6ST3, HSDL2, HSF2, HSP90AA1, HSPA13,
HSPA1A, HSPA1B, HSPA4, HSPA4L, HSPE1-MOB4, HSPG2, HSPH1, HTD2, HTR1B, HYAL1, HYLS1, IARS2, IBTK, ICA1L, ICAM2, ICAM5, ICE2, IDH1, IDH3G, IDS, IFITM10, IFNAR1, IFT74, IGBP1, IGF1,
IGF1R, IGF2BP3, IGF2R, IGFBP5, IGHMBP2, IGSF11, IKZF1, IKZF4, IL11RA, IL18BP, IL1RAP, IMMT, INAFM2, ING1, ING3, INO80B-WBP1, INPP4B, INPP5A, INPP5F, INPPL1, INSIG2, INSM1, INSM2, INTS13, INTS15,
INTS4, INTS6, INTS6L, INTS8, INVS, IPO5, IPO7, IPO8, IPO9, IPPK, IQGAP1, IRF2BP2, IRGQ, IRS2, IRX2, ISG20L2, ISY1-RAB43, ITGA2, ITGA6, ITPKB, ITPR3, ITPRIPL2, ITSN1, JAK2, JAM2,
JAM3, JAZF1, JKAMP, JUNB, KALRN, KARS1, KAT6A, KAT6B, KBTBD6, KBTBD7, KCNA1, KCNA3, KCNA6, KCNC2, KCND2, KCNH1, KCNH7, KCNH8, KCNIP4, KCNJ3, KCNK1, KCNK10, KCNMA1, KCNV1, KDELR3,
KDM1B, KDM3A, KDM4A, KDM4C, KDM5A, KDM5D, KDM6B, KDM7A, KDR, KDSR, KHDRBS3, KHNYN, KIAA0408, KIAA0753, KIAA1217, KIAA1549, KIAA1549L, KIAA1586, KIAA1671, KIDINS220, KIF14, KIF16B, KIF18A, KIF1B, KIF20A,
KIF20B, KIF2A, KIF3B, KIF3C, KIF4A, KIF5A, KIF5B, KIF5C, KIN, KIT, KLF2, KLF4, KLF5, KLHDC1, KLHDC9, KLHL2, KLHL20, KLHL23, KLHL27, KLHL5, KLHL7, KLHL9, KMO, KMT2B, KMT5B,
KPNA5, KRAS, KRIT1, KRR1, KRT222, KSR1, KY, LACTB, LACTB2, LAMA2, LAMA5, LAMP2, LAMP5, LAMTOR3, LANCL3, LAP3, LARP4B, LASP1NB, LDAH, LDHA, LGALS8, LGALSL, LGR4, LHFPL6, LIG3,
LIN52, LIN7C, LINGO2, LIPT1, LMBR1, LMBRD2, LMF2, LMO7, LMX1B, LNPK, LNX2, LOC114841035, LONP2, LONRF2, LOX, LPCAT2, LPCAT4, LRATD2, LRBA, LRCH1, LRCH2, LRIG2, LRP11, LRP12, LRP1B,
LRP8, LRRC1, LRRC14, LRRC41, LRRC45, LRRC55, LRRC7, LRRCC1, LRRK2, LRRN3, LRRTM2, LRRTM4, LSM4, LTAP1, LTBP1, LTN1, LTO1, LUC7L3, LY75, LY75-CD302, LYAR, LYN, LYPD6, LYRM9, LYSET,
LYSMD3, LYST, LZIC, LZTFL1, LZTS1, M6PR, MACF1, MACIR, MADD, MAEA, MAFF, MAGI1, MAGI2, MAGIX, MAK16, MAMDC2, MAN1A1, MAN1A2, MAN1C1, MAN2A2, MAN2C1, MANSC1, MAP1LC3B, MAP2, MAP3K3,
MAP3K9, MAP4K2, MAP7, MAPK10, MAPK1IP1L, MAPK6, MAPK8IP3, MAPKAPK5, MAPKBP1, MAPRE1, MAPRE2, MAPRE3, MARCHF3, MARCHF6, MARCKS, MARK2, MARK3, MARS2, MARVELD3, MAST2, MAST3, MAST4, MAT2A, MATCAP2, MATR3,
MAVS, MBD4, MBNL2, MBOAT2, MBTPS2, MCC, MCHR1, MCM6, MCM8, MCPH1, MCTS1, MCUB, MDFIC, MDGA2, MDN1, ME2, MECOM, MED14, MED24, MED28, MED29, MED7, MEF2C, MEGF10, METTL3,
MEX3B, MEX3D, MFF, MFN1, MFSD6, MGAT1, MGAT4A, MGAT4B, MGME1, MIA3, MICU2, MID1, MIDN, MIER2, MINAR1, MINDY2, MINDY3, MIPOL1, MKNK1, MLH3, MLLT1, MLLT6, MMP16, MMS19, MMUT,
MN1, MNT, MOAP1, MOB1A, MOB4, MON2, MORF4L2, MPHOSPH8, MPI, MPL, MPP1, MPPE1, MPV17L2, MR1, MROH6, MRPL19, MRPL28, MRPL44, MRPL45, MRPL50, MRPS16, MRPS30, MRPS35, MRTFA, MRTFB,
MSANTD4, MSH2, MSH3, MSH6, MSI2, MSL1, MSL2, MTDH, MTHFD1, MTIF3, MTMR10, MTMR12, MTMR2, MTMR6, MTMR9, MTR, MTREX, MTSS1, MTSS2, MXRA8, MYADM, MYCL, MYCN, MYG1, MYH10,
MYL12A, MYL12B, MYO10, MYO18A, MYO5A, MYORG, MYSM1, MYT1L, NAA35, NAB1, NADK, NADK2, NALCN, NALF2, NAP1L1, NAP1L3, NAPEPLD, NAV1, NAV2, NBAS, NBEA, NBEAL1, NBN, NCAM1, NCAN,
NCAPD2, NCAPD3, NCAPH, NCBP1, NCEH1, NCK2, NCOA1, NCOA6, NCOA7, NCOR2, NDC1, NDFIP2, NDRG1, NDRG2, NDRG3, NDST3, NDUFA8, NDUFAF7, NDUFS8, NDUFV1, NDUFV2, NEDD1, NEDD4, NEDD4L, NEFL,
NEFM, NEGR1, NEK7, NEK9, NELL2, NEMP2, NEURL4, NEUROD6, NEUROG2, NFAT5, NFATC2, NFE2L2, NFIL3, NFKB1, NFX1, NFYB, NFYC, NHS, NHSL3, NID2, NIF3L1, NINL, NIPA1, NIPA2, NIPAL3,
NIPBL, NIPSNAP2, NKAP, NKRF, NKX3-2, NLN, NLRX1, NME5, NME7, NMNAT2, NNAT, NOAZFP, NOC3L, NOCT, NOG, NOL11, NOL9, NOVA1, NOVA2, NPAS3, NPAT, NPLOC4, NPNT, NPTX1, NPY5R,
NR2C1, NR3C1, NR3C2, NR6A1, NRBF2, NRBP2, NRCAM, NRDE2, NRP1, NRXN1, NRXN3, NSA2, NSFL1C, NSL1, NSMCE1, NT5DC3, NT5E, NTN4, NUAK1, NUBPL, NUDT10, NUDT11, NUDT15, NUDT21, NUDT22,
NUDT4B, NUDT9, NUMA1, NUP155, NUP188, NUP205, NUP210, NUP85, NXF1, NXPH1, NXPH2, NYAP1, NYAP2, OBSCN, ODR4, OGDH, OGFOD3, OLA1, OLFM1, OLFML2A, ONECUT2, OPA1, OPRD1, OPTN, OR2L13,
ORMDL1, OSBP, OSBPL10, OSBPL11, OSBPL1A, OSBPL3, OSBPL6, OSBPL8, OSER1, OSTF1, OTOGL, OTUD3, OXA1L, OXSR1, P2RX7, P4HA1, P4HB, PABIR1, PABPC4L, PABPN1, PACS2, PAG1, PAGR1, PAIP1, PAIP2,
PAIP2B, PAK1, PAK3, PALM2AKAP2, PALS2, PAM, PANK2, PANX1, PAPOLG, PAPSS2, PAQR5, PARL, PARP14, PARP2, PATJ, PBRM1, PC, PCCA, PCDH18, PCDH7, PCDH8, PCDH9, PCDHA1, PCDHA11, PCDHA12,
PCDHA13, PCDHA2, PCDHA3, PCDHA4, PCDHA6, PCDHA7, PCDHA8, PCDHA9, PCDHAC1, PCDHAC2, PCDHB11, PCDHB2, PCDHGB1, PCDHGC3, PCDHGC4, PCF11, PCLO, PCMTD1, PCSK5, PCYOX1L, PDCD6IP, PDE10A, PDE7B, PDE8B, PDF,
PDGFC, PDK1, PDLIM5, PDPK1, PDS5A, PDS5B, PDSS1, PDSS2, PDXK, PDZRN3, PEBP1, PEG3, PELP1, PEMT, PET117, PEX1, PEX11B, PEX14, PEX39, PEX5L, PFKFB2, PFKL, PGM3, PGM5, PGR,
PHACTR1, PHAX, PHF20, PHF21A, PHF3, PHGDH, PHIP, PHLDA1, PHLDB2, PHYH, PI15, PI4K2A, PI4KA, PIANP, PIAS1, PIGB, PIGP, PIGS, PIGV, PIGY, PIK3C3, PIK3CA, PIK3R1, PIP4K2B, PIP5K1B,
PITPNC1, PITPNM1, PITPNM2, PJA2, PKIA, PKIB, PKN2, PKNOX1, PLAA, PLAC8, PLCB1, PLCE1, PLCL1, PLD5, PLEKHA3, PLEKHA5, PLEKHA6, PLEKHH1, PLEKHM2, PLK2, PLK4, PLP1, PLPP5, PLPPR1, PLPPR5,
PLRG1, PLS3, PLSCR1, PLSCR4, PLVAP, PLXDC2, PLXNA2, PMAIP1, PMP2, PMPCA, PNMA8C, PNPLA3, PNPT1, PNRC2, PODXL, POFUT1, POLA1, POLDIP3, POLE, POLH, POLR1B, POLR2D, POLR3B, POLR3D, POLR3E,
POMK, POU3F2, POU6F1, POU6F2, PPA2, PPARG, PPARGC1B, PPFIBP1, PPIL2, PPIP5K2, PPM1D, PPM1E, PPM1F, PPM1K, PPM1L, PPME1, PPP1R12A, PPP1R16B, PPP1R37, PPP1R9A, PPP1R9B, PPP2R2C, PPP2R3A, PPP2R5E, PPP3CB,
PPP4R1, PPP4R2, PPP4R4, PPP6R2, PPP6R3, PRAG1, PRDM15, PRDM16, PRDX6, PREB, PREX2, PRKAA2, PRKACA, PRKAR2A, PRKAR2B, PRKCA, PRKCE, PRKCI, PRLR, PRMT1, PRMT3, PROM2, PRORP, PROS1, PROSER1,
PRP4K, PRPF38B, PRR11, PRR12, PRR15, PRRC2B, PRRT1, PRRT2, PRRX1, PRTN3, PRUNE1, PRUNE2, PRXL2B, PSD, PSD3, PSIP1, PSMC2, PSMD11, PSMD12, PSMD5, PSMD7, PSME3, PSME3IP1, PSMG1, PSMG2,
PTAR1, PTBP2, PTBP3, PTCD3, PTCHD4, PTGER3, PTK2, PTK2B, PTK7, PTN, PTP4A1, PTP4A2, PTPN21, PTPN3, PTPRB, PTPRK, PTPRQ, PTPRZ1, PTX3, PUDP, PUM1, PUS7, PUS7L, PXDN, PYGO1,
PYGO2, PYROXD1, QKI, QRSL1, QTMAN, R3HDM1, RAB22A, RAB2A, RAB33B, RAB36, RAB39B, RAB3C, RAB3GAP1, RAB40B, RAB43, RAB4A, RAB5C, RAB6A, RAB6B, RAB8B, RABL2B, RACGAP1, RAD21, RAD54L2, RAE1,
RAI14, RALA, RALGAPA1, RALGAPB, RALGDS, RANBP10, RANBP2, RANBP3L, RAPGEF4, RAPGEF5, RAPGEF6, RASA1, RASAL1, RASGEF1A, RASGEF1B, RASGRF1, RASGRP3, RASSF1, RASSF2, RASSF5, RBAK, RBBP4, RBBP5, RBFA, RBM17,
RBM18, RBMS1, RBMS2, RBPMS, RCAN1, RCAN2, RCCD1, RCOR3, RDX, REEP1, REEP3, REEP4, RELCH, RELL1, REPS2, RETREG1, REV1, RFC1, RFX3, RFX5, RFXAP, RGPD4, RGPD8, RGS17, RGS2,
RHEB, RHOBTB3, RHOT1, RHOU, RIC8B, RIMKLA, RIMOC1, RIMS1, RIMS3, RIN2, RIOK3, RLIM, RMND5A, RNASEH2A, RNF103-CHMP3, RNF126, RNF128, RNF13, RNF130, RNF144A, RNF145, RNF152, RNF167, RNF180, RNF2,
RNF213, RNF216, RNF217, RNF26, RNF8, RNMT, RNPS1, ROBO4, ROCK1, ROCK2, ROR1, RORA, RORB, RORC, RP2, RPA2, RPAP2, RPF2, RPL35A, RPL36A-HNRNPH2, RPL37, RPL7L1, RPP14, RPS10, RPS10-NUDT3,
RPS6, RPS6KA1, RPS6KA2, RPS6KA3, RPS6KA4, RPS6KB1, RPS8, RRAGC, RRM2B, RRP12, RRP1B, RRP8, RSBN1L, RSC1A1, RSF1, RSL1D1, RSRC2, RSRP1, RTN1, RTN3, RUFY1, RUNX1T1, RUSC1, RUSC2, RYR2,
S1PR3, S1PR5, SAMD10, SAMD15, SAMD3, SAMTOR, SANBR, SAP130, SAP30L, SARS2, SATB1, SBDS, SC5D, SCAMP1, SCARB2, SCCPDH, SCFD2, SCML1, SCN1A, SCN2A, SCN3A, SCN4B, SCN8A, SCP2, SCRG1,
SCRN2, SCYL2, SCYL3, SDE2, SEC11A, SEC23A, SEC24D, SEC31A, SEC61A1, SEH1L, SEMA4B, SEMA4F, SEMA5A, SENP1, SENP6, SEPT5-GP1BB, SEPTIN10, SEPTIN2, SEPTIN5, SEPTIN7, SERP1, SERPINB9, SERPINE2, SERTAD3, SESN3,
SET, SETD3, SETX, SEZ6L, SEZ6L2, SFT2D1, SGIP1, SGK1, SGSM1, SH2D3C, SH3BGRL2, SH3BP4, SH3D19, SH3PXD2A, SH3RF1, SHC3, SHH, SHISA2, SHISA6, SHLD2, SHPRH, SHROOM2, SIAH3, SIDT1, SIDT2,
SIK1, SIKE1, SIL1, SIRPA, SKIC2, SKIL, SKP1, SLC12A2, SLC12A5, SLC12A6, SLC16A14, SLC16A7, SLC17A5, SLC19A2, SLC1A1, SLC1A2, SLC1A3, SLC1A4, SLC20A1, SLC20A2, SLC22A23, SLC25A14, SLC25A23, SLC25A24, SLC25A27,
SLC25A29, SLC25A36, SLC25A37, SLC25A43, SLC25A46, SLC25A5, SLC26A2, SLC27A2, SLC2A12, SLC2A13, SLC2A3, SLC2A4RG, SLC2A6, SLC30A4, SLC30A6, SLC30A9, SLC31A1, SLC33A1, SLC35A3, SLC35D1, SLC35E3, SLC35F1, SLC36A4, SLC38A4, SLC38A7,
SLC41A2, SLC43A3, SLC4A10, SLC4A2, SLC5A3, SLC5A4, SLC66A3, SLC7A14, SLC7A2, SLC7A3, SLC7A6, SLC8A1, SLC8A2, SLC9A6, SLC9A7, SLCO3A1, SLFN13, SLIT2, SLITRK3, SLITRK4, SLITRK5, SLK, SMAD1, SMAD2, SMARCAD1,
SMARCC2, SMC1A, SMC3, SMIM13, SMIM14, SMIM7, SMNDC1, SMOC1, SMOC2, SMURF2, SNAPC3, SNAPIN, SNPH, SNTB2, SNUPN, SNX14, SNX17, SNX19, SNX27, SOCS4, SOCS5, SOCS6, SORBS2, SORCS1, SORT1,
SOS2, SOWAHB, SOWAHC, SOX11, SOX9, SP3, SP8, SPAG16, SPAG9, SPART, SPAST, SPCS2, SPCS3, SPHK1, SPIRE1, SPOCK1, SPOCK3, SPPL2A, SPRED1, SPTBN2, SPTLC1, SPTLC2, SRD5A3, SREK1, SRP54,
SRP72, SRRM2, SRSF11, SRSF2, SRSF3, SRSF5, SRXN1, SSH2, SSR3, ST13, ST18, ST3GAL5, ST3GAL6, ST6GALNAC5, ST8SIA3, ST8SIA6, STAB1, STAC2, STAG1, STAMBP, STAMBPL1, STARD13, STARD3, STARD3NL, STC1,
STEAP4, STIM1, STIM2, STIMATE, STK3, STK38L, STK40, STMN2, STON2, STRBP, STRN3, STT3A, STX16-NPEPL1, STX3, STX7, STXBP1, STXBP5, STXBP6, STYX, SULF1, SUN1, SUPT16H, SUPT4H1, SUPT5H, SUPV3L1,
SUSD6, SUV39H1, SV2A, SV2B, SV2C, SVEP1, SWAP70, SYDE2, SYN1, SYNCRIP, SYNE2, SYNJ1, SYNM, SYNPR, SYT16, TAB3, TACC2, TADA1, TAF13, TAF15, TAF3, TAF4B, TAF9B, TANGO2, TARBP1,
TARS3, TAS2R50, TASOR, TASP1, TBC1D10B, TBC1D12, TBC1D19, TBC1D20, TBC1D30, TBC1D4, TBC1D9, TBCCD1, TBCE, TBL1X, TBPL1, TCEA2, TCF25, TCF3, TCF7L2, TCP1, TCP11L2, TCTN3, TDRD3, TEK, TENM2,
TENM3, TENM4, TENT2, TET3, TFB2M, TFCP2, TFCP2L1, TFDP2, TFPI, THAP12, THAP2, THAP9, THG1L, THNSL1, THOC2, THSD7A, THSD8, THUMPD2, TIA1, TIAL1, TIAM1, TIE1, TIMM23B-AGAP6, TIMMDC1, TIMP2,
TIPRL, TJP1, TLCD3A, TLCD4, TLCD5, TLE1, TLE4, TLR10, TLR4, TLR9, TM9SF1, TMA16, TMBIM1, TMEM106B, TMEM120B, TMEM121B, TMEM128, TMEM130, TMEM131, TMEM132B, TMEM144, TMEM147, TMEM14C, TMEM150C, TMEM151A,
TMEM158, TMEM161B, TMEM164, TMEM167B, TMEM168, TMEM178B, TMEM181, TMEM196, TMEM209, TMEM250, TMEM263, TMEM38B, TMEM41B, TMEM47, TMEM50A, TMEM65, TMEM87B, TMEM8B, TMEM9B, TMF1, TMOD2, TMT1A, TMTC1, TMTC3, TMTC4,
TMX1, TMX3, TMX4, TNFRSF10B, TNFRSF1B, TNFSF13B, TNFSF18, TNFSF9, TNIK, TNPO1, TNPO3, TNR, TNRC6C, TOGARAM1, TOM1, TOM1L1, TOMM34, TOMM70, TOX, TP53I3, TP63, TPBG, TPI1, TPP2, TPPP,
TRAF3, TRAM2, TRANK1, TRAPPC8, TRHDE, TRIB2, TRIM2, TRIM24, TRIM3, TRIM33, TRIM36, TRIM37, TRIM44, TRIM45, TRIM56, TRIM59-IFT80, TRIM62, TRIM71, TRIP10, TRIP11, TRIT1, TRPC4, TRPM6, TRPM7, TRRAP,
TSC1, TSHZ1, TSKU, TSNAX, TSPAN6, TSPAN7, TSPYL2, TSR1, TSR2, TTBK2, TTC14, TTC28, TTC3, TTC39B, TTC39C, TTI1, TTLL7, TTN, TTPAL, TTYH3, TUB, TUBB2A, TUBB4A, TUBGCP4, TUBGCP5,
TUBGCP6, TUT7, TVP23A, TWSG1, TXLNA, TXNDC16, TYRP1, TYW5, UBA3, UBA7, UBE2B, UBE2E1, UBE2E2, UBE2H, UBE2I, UBE2K, UBE2O, UBE2R2, UBE3A, UBE3B, UBE3D, UBQLN2, UBR1, UBR2, UBR5,
UBR7, UBXN2B, UCHL3, UCK2, UCKL1, UGCG, UGGT1, UHRF2, UNC13A, UNC13C, UNC50, UNC5D, UNC79, UNKL, UPP2, UQCR10, UQCRFS1, USO1, USP10, USP15, USP16, USP2, USP24, USP28, USP32,
USP37, USP45, USP46, USP47, USP48, USP53, USP54, USP6, USP8, USP9Y, USPL1, UTP14C, UTP20, UTP25, UTRN, UXS1, VAMP1, VAMP2, VAMP3, VAMP4, VANGL2, VAPB, VASH1, VCP, VEZT,
VIRMA, VKORC1L1, VMA21, VPS13A, VPS13C, VPS18, VPS26A, VPS28, VPS41, VPS4B, VSIG10, VSTM2A, VWA5A, WAC, WAPL, WARS2, WASF3, WASHC2C, WASHC4, WBP11, WBP4, WDFY1, WDFY2, WDFY3, WDR11,
WDR3, WDR35, WDR37, WDR4, WDR45B, WDR48, WDR7, WIPI1, WNK3, WNT2B, WNT3, WNT5A, WRNIP1, WSB2, WWC2, WWC3, WWOX, WWP1, WWTR1, XBP1, XIAP, XK, XPNPEP3, XPO7, XPR1,
XTBD1, YARS1, YEATS2, YEATS4, YES1, YIPF3, YIPF5, YLPM1, YOD1, YPEL2, YPEL5, YTHDC2, YWHAB, ZBED4, ZBTB11, ZBTB16, ZBTB26, ZBTB34, ZBTB4, ZBTB41, ZBTB43, ZBTB44, ZBTB49, ZBTB7A, ZC3H14,
ZC3H6, ZC3H7A, ZCCHC14, ZCCHC17, ZCCHC24, ZCCHC7, ZCCHC8, ZCWPW2, ZDBF2, ZDHHC14, ZDHHC17, ZDHHC2, ZDHHC20, ZDHHC21, ZDHHC4, ZFAND1, ZFHX3, ZFHX4, ZFP1, ZFP37, ZFP92, ZFTA, ZFY, ZFYVE1, ZFYVE16,
ZFYVE21, ZFYVE9, ZGRF1, ZHX1, ZMYM2, ZMYM4, ZMYND19, ZNF114, ZNF121, ZNF141, ZNF142, ZNF143, ZNF146, ZNF175, ZNF211, ZNF248, ZNF25, ZNF256, ZNF264, ZNF266, ZNF304, ZNF326, ZNF331, ZNF354B, ZNF383,
ZNF414, ZNF415, ZNF419, ZNF430, ZNF440, ZNF441, ZNF449, ZNF462, ZNF487, ZNF512B, ZNF513, ZNF526, ZNF543, ZNF562, ZNF568, ZNF581, ZNF583, ZNF587, ZNF605, ZNF618, ZNF644, ZNF649, ZNF652, ZNF671, ZNF680
